# paramesonephric duct of female

Organism: Mus musculus
Source: Alliance of Genome Resources curated wild-type expression
Aspect: anatomical structure

The paramesonephric duct of female (pnd) (syn: Mullerian duct of female) (TS:20-TS:23). Paired epithelial ducts which develop laterally adjacent to the nephric ducts in the anterior mesonephros and extend caudally down the rostro-caudal length of the nephric ducts to terminate at the urogenital sinus/pelvic urethra. Part of the reproductive system. They connect at the caudal end, to the dorsal, anterior urogenital sinus (caudal urogenital sinus) at the urogenital sinus ridge at TS:21, crossing over the nephric ducts, such that they connect to the urethra medially, with the nephric ducts located on either side.  The ducts are marked by Cdh1 and Pax2. They are comprised of epithelium and mesenchyme of paramesonephric duct of female. The epithelium is marked by Cdh1 and Pax2. Derives from the paramesonephric duct (syn: Mullerian duct, TS:19). In females from TS:24, becomes part of the oviduct, uterus, cervix, uterine horn and upper vagina.

Genes expressed here (77):
- Aard (alanine and arginine rich domain containing protein): (TS21, RT-PCR) PMID:15533830; (TS22, RT-PCR) PMID:15533830
- Adamts19 (ADAM metallopeptidase with thrombospondin type 1 motif 19): (TS21, RT-PCR) PMID:15533830; (TS22, RT-PCR) PMID:15533830
- Amhr2 (anti-Mullerian hormone type 2 receptor): (TS23, knock-in reporter) PMID:18213646; (TS21, knock-in reporter) PMID:18213646; 1 more
- Arx (aristaless related homeobox): (TS23, RNA in situ) PMID:21267068
- Bmp2 (bone morphogenetic protein 2): (TS22, RT-PCR) PMID:15533830; (TS21, RT-PCR) PMID:15533830
- Cbln4 (cerebellin 4 precursor protein): (TS21, RT-PCR) PMID:15533830; (TS22, RT-PCR) PMID:15533830; 1 more
- Cdh1 (cadherin 1): (TS21, immunohistochemistry) PMID:17467685
- Cdh11 (cadherin 11): (TS22, RT-PCR) PMID:15533830; (TS21, RT-PCR) PMID:15533830
- Cdh16 (cadherin 16): (TS22, RNA in situ) PMID:10473139
- Cdh4 (cadherin 4): (TS20, RNA in situ) PMID:21491542
- Col2a1 (collagen, type II, alpha 1): (TS22, RT-PCR) PMID:15533830; (TS21, RT-PCR) PMID:15533830
- Col6a1 (collagen, type VI, alpha 1): (TS20, RNA in situ) PMID:17452023
- Col9a3 (collagen, type IX, alpha 3): (TS21, RT-PCR) PMID:15533830; (TS22, RT-PCR) PMID:15533830
- Cyp11a1 (cytochrome P450, family 11, subfamily a, polypeptide 1): (TS21, RT-PCR) PMID:15533830; (TS22, RT-PCR) PMID:15533830
- Ddit4 (DNA-damage-inducible transcript 4): (TS21, RNA in situ) PMID:22797524
- Defb19 (defensin beta 19): (TS21, RT-PCR) PMID:15533830; (TS22, RT-PCR) PMID:15533830
- Dtna (dystrobrevin alpha): (TS21, RT-PCR) PMID:15533830; (TS22, RT-PCR) PMID:15533830
- Emx2 (empty spiracles homeobox 2): (TS22, RT-PCR) PMID:15533830; (TS21, RT-PCR) PMID:15533830; 3 more
- Esr1 (estrogen receptor 1 (alpha)): (TS23, immunohistochemistry) PMID:1874174; (TS22, RNA in situ) PMID:10330493
- Fgf9 (fibroblast growth factor 9): (TS21, RT-PCR) PMID:15533830; (TS22, RT-PCR) PMID:15533830
- Fgfr2 (fibroblast growth factor receptor 2): (TS22, RT-PCR) PMID:15533830; (TS21, RT-PCR) PMID:15533830
- Fst (follistatin): (TS21, RT-PCR) PMID:15533830; (TS22, RT-PCR) PMID:15533830
- Gata2 (GATA binding protein 2): (TS22, RT-PCR) PMID:15533830; (TS21, RT-PCR) PMID:15533830
- Gata4 (GATA binding protein 4): (TS22, RT-PCR) PMID:15533830; (TS21, RT-PCR) PMID:15533830
- Gja1 (gap junction protein, alpha 1): (TS20, RNA in situ) PMID:21491542; (TS21, RNA in situ) PMID:21491542
- Greb1 (gene regulated by estrogen in breast cancer protein): (TS20, RNA in situ) PMID:21491542
- Gsta4 (glutathione S-transferase, alpha 4): (TS23, RNA in situ) PMID:21267068
- Hhip (Hedgehog-interacting protein): (TS21, RT-PCR) PMID:15533830; (TS22, RT-PCR) PMID:15533830
- Hsd3b1 (hydroxy-delta-5-steroid dehydrogenase, 3 beta- and steroid delta-isomerase 1): (TS21, RT-PCR) PMID:15533830; (TS22, RT-PCR) PMID:15533830
- Jag1 (jagged 1): (TS20, RNA in situ) PMID:21491542
- Kit (Kit proto-oncogene receptor tyrosine kinase): (TS21, RNA in situ) PMID:1713863
- Lamb1 (laminin B1): (TS20, RNA in situ) PMID:17452023
- Lhx1 (LIM homeobox protein 1): (TS21, knock-in reporter) PMID:17467685; (TS21, knock-in reporter) PMID:14695376; 6 more
- Lhx9 (LIM homeobox protein 9): (TS21, RT-PCR) PMID:15533830; (TS22, RT-PCR) PMID:15533830
- Lsr (lipolysis stimulated lipoprotein receptor): (TS23, RNA in situ)
- Ltbp1 (latent transforming growth factor beta binding protein 1): (TS20, RNA in situ) PMID:21491542
- Mamld1 (mastermind-like domain containing 1): (TS22, RNA in situ) PMID:17086185
- Mc2r (melanocortin 2 receptor): (TS21, RT-PCR) PMID:15533830; (TS22, RT-PCR) PMID:15533830
- Mmp2 (matrix metallopeptidase 2): (TS21, RNA in situ) PMID:11880357
- Mro (maestro): (TS21, RT-PCR) PMID:15533830; (TS22, RT-PCR) PMID:15533830
- Ngfr (nerve growth factor receptor (TNFR superfamily, member 16)): (TS21, RT-PCR) PMID:15533830; (TS22, RT-PCR) PMID:15533830
- Npy (neuropeptide Y): (TS21, RNA in situ) PMID:21491542; (TS20, RNA in situ) PMID:21491542
- Nr0b1 (nuclear receptor subfamily 0, group B, member 1): (TS21, RT-PCR) PMID:15533830; (TS22, RT-PCR) PMID:15533830
- Nr2c1 (nuclear receptor subfamily 2, group C, member 1): (TS23, RNA in situ)
- Nr5a1 (nuclear receptor subfamily 5, group A, member 1): (TS22, RT-PCR) PMID:15533830; (TS21, RT-PCR) PMID:15533830
- Papss2 (3'-phosphoadenosine 5'-phosphosulfate synthase 2): (TS20, RNA in situ) PMID:21491542
- Pax2 (paired box 2): (TS23, immunohistochemistry) PMID:17435047; (TS23, immunohistochemistry) PMID:26964900; 2 more
- Pdgfa (platelet derived growth factor, alpha): (TS21, RNA in situ) PMID:21491542; (TS21, RT-PCR) PMID:15533830; 1 more
- Pdgfra (platelet derived growth factor receptor, alpha polypeptide): (TS22, RT-PCR) PMID:15533830; (TS21, RT-PCR) PMID:15533830
- Prdm4 (PR domain containing 4): (TS21, RNA in situ) PMID:23918801
- Prokr2 (prokineticin receptor 2): (TS22, RT-PCR) PMID:15533830; (TS21, RT-PCR) PMID:15533830
- Ptgds (prostaglandin D2 synthase (brain)): (TS21, RT-PCR) PMID:15533830; (TS22, RT-PCR) PMID:15533830
- Qki (quaking, KH domain containing RNA binding): (TS22, RT-PCR) PMID:15533830; (TS21, RT-PCR) PMID:15533830
- Ren1 (renin 1 structural): (TS22, RT-PCR) PMID:15533830; (TS21, RT-PCR) PMID:15533830
- Resf1 (retroelement silencing factor 1): (TS21, RNA in situ) PMID:15861396
- Ror2 (receptor tyrosine kinase-like orphan receptor 2): (TS20, RNA in situ) PMID:24753105
- Scarb1 (scavenger receptor class B, member 1): (TS22, RT-PCR) PMID:15533830; (TS21, RT-PCR) PMID:15533830
- Serpine2 (serine (or cysteine) peptidase inhibitor, clade E, member 2): (TS21, RT-PCR) PMID:15533830; (TS22, RT-PCR) PMID:15533830
- Sfrp5 (secreted frizzled-related sequence protein 5): (TS22, RNA in situ) PMID:16700072
- Slc27a2 (solute carrier family 27 (fatty acid transporter), member 2): (TS21, RNA in situ) PMID:21491542
- Slc3a1 (solute carrier family 3, member 1): (TS21, RNA in situ) PMID:21491542
- Smoc2 (SPARC related modular calcium binding 2): (TS20, RNA in situ) PMID:19842175
- Sostdc1 (sclerostin domain containing 1): (TS21, RT-PCR) PMID:15533830; (TS22, RT-PCR) PMID:15533830
- Sox9 (SRY (sex determining region Y)-box 9): (TS22, knock-in reporter) PMID:19384968; (TS23, knock-in reporter) PMID:19384968; 2 more
- Spint2 (serine protease inhibitor, Kunitz type 2): (TS20, RNA in situ) PMID:17452023
- Spp1 (secreted phosphoprotein 1): (TS21, RNA in situ) PMID:12617826
- Star (steroidogenic acute regulatory protein): (TS22, RT-PCR) PMID:15533830; (TS21, RT-PCR) PMID:15533830
- Svopl (SV2 related protein homolog (rat)-like): (TS20, RNA in situ) PMID:21491542
- Tcf21 (transcription factor 21): (TS22, RT-PCR) PMID:15533830; (TS21, RT-PCR) PMID:15533830
- Tsc22d1 (TSC22 domain family, member 1): (TS21, RNA in situ) PMID:10473130
- Vim (vimentin): (TS21, immunohistochemistry) PMID:17467685
- Vnn1 (vanin 1): (TS21, RT-PCR) PMID:15533830; (TS22, RT-PCR) PMID:15533830
- Wif1 (Wnt inhibitory factor 1): (TS22, RNA in situ) PMID:23087175
- Wnt5a (WNT family member 5A): (TS21, RT-PCR) PMID:15533830; (TS22, RT-PCR) PMID:15533830
- Wnt7b (WNT family member 7B): (TS20, RNA in situ) PMID:17452023
- Wt1 (WT1 transcription factor): (TS22, RT-PCR) PMID:15533830; (TS21, RNA in situ) PMID:8117616; 2 more
- Zfpm2 (zinc finger protein, multitype 2): (TS21, RT-PCR) PMID:15533830; (TS22, RT-PCR) PMID:15533830

Further genes annotated to more specific terms (162):
Cdkn1a, Mbtps1, Bacc1, Usp39, Igfbp2, Tdrkh, Hs3st3b1, Kif5c, C1qbp, Cd2ap, Mbd2, Mbd4, Tmem147, Lgals1, Farsb, Dkk1, Mrps23, Tgfbi, Pcnt, Cnbp, Canx, Mlh1, Hoxa10, Fgf15, Ddr2,
Gng2, Sox17, Efna1, Apcdd1, Cltrn, Rad23b, Psmc2, Smarca5, Msh2, Tet1, Iqgap2, Ndufa11, Cyp51, Kcnab1, Tet3, Apobec3, Gfra1, Rif1, Psd2, Aldh1a2, Macrod2, Ung, Akr1c12, Ncbp2, Tshz3,
Dnajc15, Kpna2, Pbx2, Itgb7, Tcf7, Adamts5, Snrnp70, Fyttd1, Tet2, Pms2, Dnmt3b, Sfrp2, Fus, Nphp1, Dnmt3a, Col23a1, Tmem100, Chd2, C1qtnf2, Dnmt1, Mup11, Nampt, Usf1, Lrrc40, Sbspon,
Rhoa, Apobec1, C4b, Mybpc1, Tgm5, Elavl1, Fbn2, Lef1, Ywhab, Mpzl2, Prdm1, P4ha1, Col9a1, Lix1l, Trim35, Loxl1, Lgr5, S1pr3, Prss23, Nuf2, Smug1, Ace2, Dag1, Sema5a, Tgfbr1,
Fbxo30, Cd24a, Kdm1a, Rel, Ddx21, Myl9, Elfn1, Smu1, Atp5mc1, Prickle2, Bambi, Cthrc1, Hoxb8, Edf1, Elob, Ddt, Nfib, Irf6, Tjp3, Pgam1, Lmcd1, Col3a1, Tcn2, Osr2, Aicda,
Meg3, Dnm3os, Htra1, Emilin1, Limd2, Tdg, Pcdh19, Col18a1, Wnt7a, Rps9, Mfap4, Riok2, Unc5d, Poldip2, Pcyox1, Egfl6, Carhsp1, Gtf2f1, Sae1, Mtap, Apobec2, Meis1, Elf3, Man1a2, Mfap1b,
Phlda2, Prpf19, Iqcm, Fam53a, Actc1, Elovl6, C1qa, Fzd1, Paics, Enc1, Rbp1, Arl1

Identifier: EMAPA:35660
Parent terms: is a paramesonephric duct; part of female reproductive system
Child terms with annotated genes: paramesonephric duct of female, mesonephric portion (138); paramesonephric duct of female, rest of (87); epithelium of paramesonephric duct of female (22); mesenchyme of paramesonephric duct of female (21)
